Organism: Homo sapiens
Source: Enrichr library DisGeNET
Set type: genes associated with a disease
Resource: https://www.disgenet.org

Genes (29):
- SLC12A3 (solute carrier family 12 member 3)
- KCNJ10 (potassium inwardly rectifying channel subfamily J member 10)
- NPHP1 (nephrocystin 1)
- TBC1D9 (TBC1 domain family member 9)
- COMT (catechol-O-methyltransferase)
- AVPR2 (arginine vasopressin receptor 2)
- ACE (angiotensin I converting enzyme)
- CYP2D6 (cytochrome P450 family 2 subfamily D member 6 (gene/pseudogene))
- CASR (calcium sensing receptor)
- AQP2 (aquaporin 2)
- CACNA1D (calcium voltage-gated channel subunit alpha1 D)
- HCRT (hypocretin neuropeptide precursor)
- AVP (arginine vasopressin)
- NPHP4 (nephrocystin 4)
- HCRTR1 (hypocretin receptor 1)
- CDC73 (cell division cycle 73)
- TMEM67 (transmembrane protein 67)
- NPHP3 (nephrocystin 3)
- ADRA2A (adrenoceptor alpha 2A)
- KCNJ1 (potassium inwardly rectifying channel subfamily J member 1)
- CYP1A2 (cytochrome P450 family 1 subfamily A member 2)
- LEP (leptin)
- ABCB1 (ATP binding cassette subfamily B member 1)
- CISD2 (CDGSH iron sulfur domain 2)
- CLDN16 (claudin 16)
- SLC5A2 (solute carrier family 5 member 2)
- WFS1 (wolframin ER transmembrane glycoprotein)
- CTNS (cystinosin, lysosomal cystine transporter)
- DRD2 (dopamine receptor D2)

Set: Polydipsia
